Organism: Homo sapiens
Source: ChEA3 tissue library, innate immunity
Content: genes co-expressed with the factor in samples of this tissue

Co-expressed genes (300):
ST8SIA2, TFAP2B, SEPTIN3, DPYSL5, KCNQ2, AUTS2, SBK1, MAP6, NKAIN1, EFNB3, MEX3A, MCF2L, APC2, RAB6B, SCN3B, POU3F2, ATCAY, GPC2, TRIM67, SYT13, POU3F3, ZIC1, SV2A, MAPT, EBF2,
ADCY1, CRMP1, ZIC4, RND2, BSN, L1CAM, KIF3C, KLHDC8A, JPH4, UBE2QL1, MN1, TAGLN3, PTPRF, KIF5A, PCDHGB6, KIF1A, DCX, SIX2, NCAN, NYAP1, SNCAIP, PRR36, NMNAT2, DCLK2, SEMA6A,
ABAT, KIAA1549, SALL2, MAGI1, ADGRB2, KIAA1549L, RBFOX2, NOVA2, CADM3, FGF11, PNMA2, DPYSL3, SYT11, NOVA1, MORN4, POU3F4, SOBP, DPP10, LRATD1, BRSK2, CTNND2, TUBB2B, SOX2, FNBP1L, DLG5,
CELSR2, ZNF853, DPYSL4, ANK2, ROBO1, NDRG4, NSG2, ZNF532, CPLX2, TTYH1, SERTAD4, GNAO1, VANGL2, STOX2, PIP4K2B, CACNG4, RGMB, CASTOR3P, CNTN2, RUNX1T1, GRIA1, ZNF423, MYT1L, ARHGEF25, ROBO2,
RCOR2, JAM2, PTPRD, ADGRB3, PALM, CALB2, DISP3, SOX11, SEMA5B, RBFOX1, CHL1, APLP1, NAP1L3, SLAIN1, MAST1, NREP, AGAP1, ARK2C, GRIK5, SRGAP3, MAPK10, ZIC3, WNK2, RGMA, PSD2,
SOX9, DACH1, CRB2, RGS8, PAK3, PPP2R2B, CACHD1, GOLGA2P10, NRXN2, ZNF536, ELMOD1, NLGN3, CORO2B, SCHIP1, PNMA8A, EN1, MPP2, CELSR3, NFASC, TCAF1, ABCA3, APBA2, TUB, CLIP3, LRRC4B,
PCDHB2, CACNA2D1, ABI2, WNT3, DLG2, TMEM178B, TMEM108, ATP1A3, FAM171A1, LMTK3, DZIP1, B3GAT1, GPM6B, MAP2, B4GALNT4, IRX2, ADCYAP1R1, ARHGAP21, LRP4, FEZ1, GOLGA2P7, SLC22A17, PPFIA2, SDK1, BOC,
NEO1, RP3-403A15.5, EBF3, DBN1, DDAH1, DAB2IP, TMEM132C, GRIA4, SNAP91, GPM6A, PFN2, PAM, FHOD3, SLC35F1, GPR161, C14orf132, CSRNP3, EFNB2, RAB3C, FIBIN, CACNG7, PAK5, SCN3A, CD24, GRIA3,
KIF5C, ELAVL2, KIF3A, ADCYAP1, ASXL3, ADGRL2, TTC3, ZNF521, TENM2, SLC17A6, ADGRG1, STMN3, PAX3, MYH10, PIK3R3, BCL9, KIAA0408, MAGI3, SOX4, TMEM35A, NRCAM, IGDCC4, MIR9-1HG, CNTFR, PDZD4,
CADM4, PGAP4, KIF26B, NEUROG2, LRRC55, ST8SIA1, SRCIN1, CSPG5, LYPD1, CDH2, LRRC4C, DLG3, MLLT11, RFX4, BRSK1, NEUROD6, RALGPS1, GNG2, PLPPR4, PCDH10, NOL4, LRRTM2, PLXNA2, USP22, CCDC184,
CASK, PTPRZ1, ADD2, CNTN1, TMTC4, IL17RD, CBX1, XKR7, CLVS2, DIRAS3, REEP1, PTPRN2, IGSF3, PEG3, CXADR, PKIA, WNT7A, GRIA2, KIF21A, MDGA1, DNER, PODXL2, ARHGAP35, NRXN1, ADGRL3,
MEGF8, TSPAN18, SORBS1, FMN2, NPAS3, LRRN3, POU4F1, CDK5R1, KAZN, TRIM2, TMEFF2, MEGF10, CADPS, WASF3, RP11-382A20.3, TENM3, SCD5, NUDT11, TMEFF1, SOX1, DCLK1, STMN2, MARCHF4, TUBB3, FRRS1L

Transcription factor: LMX1B (LIM homeobox transcription factor 1 beta)
